# ARHGEF4

Organism: Homo sapiens
Source: miEAA, miRTarBase mature

microRNAs (5):
hsa-miR-4693-3p hsa-miR-4761-5p hsa-miR-6507-5p hsa-miR-513b-3p hsa-miR-335-5p
